microRNA set: WP521 amino acid conjugation of benzoic acid
Species: Homo sapiens
Database: miEAA, miRWalk Pathways mature

microRNAs (1):
hsa-miR-335-5p
